Organism: Homo sapiens
Source: Harmonizome dataset InterPro Predicted Protein Domain Annotations
Set type: protein domain
Association: protein-protein domain associations by sequence similarity to domain signatures
Measurement: association by computational motif search

Genes (7):
- MBD3L2 (methyl-CpG binding domain protein 3 like 2)
- MBD3L4 (methyl-CpG binding domain protein 3 like 4)
- MBD3L1 (methyl-CpG binding domain protein 3 like 1)
- MBD3L5 (methyl-CpG binding domain protein 3 like 5)
- MBD3 (methyl-CpG binding domain protein 3)
- MBD3L3 (methyl-CpG binding domain protein 3 like 3)
- MBD2 (methyl-CpG binding domain protein 2)

Gene set: Methyl-CpG binding protein 2/3, C-terminal domain
Link: https://www.ebi.ac.uk/interpro/entry/IPR025884
